Organism: Homo sapiens
Source: Harmonizome dataset PFOCR Pathway Figure Associations 2024
Set type: pathway
Association: protein-pathway associations extracted from figures in published literature
Measurement: association by literature curation

Genes (12):
- STAT3 (signal transducer and activator of transcription 3)
- GZMB (granzyme B)
- GSDMD (gasdermin D)
- TLR4 (toll like receptor 4)
- NLRP3 (NLR family pyrin domain containing 3)
- GSDME (gasdermin E)
- GSDMC (gasdermin C)
- GZMA (granzyme A)
- HMGB1 (high mobility group box 1)
- CD4 (CD4 molecule)
- TLR2 (toll like receptor 2)
- GSDMB (gasdermin B)

Gene set: PMC11037416__F5
Pyroptosis mediates macrophage reprogramming of the tumour immune microenvironment (Pathway Figure Optical Character Recognition, )
Study: PMC11037416
Link: https://pfocr.wikipathways.org/figures/PMC11037416__F5.html
